NAPA (Homo sapiens): relations recorded in curated interaction databases

NAPA interacts with AAGAB (IntAct) [PMID 28877994]; AAK1 (IntAct) [PMID 28877994]; AASDHPPT (IntAct) [PMID 28877994]; ABLIM1 (IntAct) [PMID 28877994]; ACAA1 (IntAct) [PMID 28877994]; ACAT1 (IntAct) [PMID 28877994]; ACLY (IntAct) [PMID 28877994]; ACTB (BioGRID) [PMID 35831314]; ACTC1 (IntAct) [PMID 28877994]; ACTG1 (IntAct) [PMID 28877994]; ACTL8 (IntAct) [PMID 28877994]; ACTN1 (IntAct) [PMID 28877994]; ACTN4 (IntAct) [PMID 28877994]; ACTR1A (IntAct) [PMID 28877994]; ACTR2 (IntAct) [PMID 28877994]; ACTR3 (IntAct) [PMID 28877994]; ADA (IntAct) [PMID 28877994]; ADD1 (IntAct) [PMID 28877994]; ADD3 (IntAct) [PMID 28877994]; ADRM1 (IntAct/BioGRID) [PMID 28877994, 35831314]; AGO2 (IntAct) [PMID 28877994]; AGPAT1 (BioGRID) [PMID 33961781]; AHCY (IntAct) [PMID 28877994]; AHNAK (IntAct) [PMID 28877994]; AHSA1 (IntAct) [PMID 28877994].
NAPA interacts with AIMP1 (IntAct) [PMID 28877994]; AIMP2 (IntAct) [PMID 28877994]; ALDOA (IntAct) [PMID 28877994]; ALPG (IntAct) [PMID 28877994]; ALPI (IntAct) [PMID 28877994]; ANXA2 (IntAct) [PMID 28877994]; ANXA6 (IntAct/BioGRID) [PMID 30833792]; ANXA7 (IntAct) [PMID 28877994]; AP1B1 (IntAct) [PMID 28877994]; AP1G1 (IntAct) [PMID 28877994]; AP1M1 (IntAct) [PMID 28877994]; AP1M2 (IntAct) [PMID 28877994]; AP2A1 (IntAct) [PMID 28877994]; AP2A2 (IntAct/BioGRID) [PMID 26344197, 28877994]; AP2B1 (IntAct) [PMID 28877994]; AP2M1 (IntAct) [PMID 28877994]; APOA1 (IntAct) [PMID 33845483]; APOBEC3F (IntAct) [PMID 28877994]; APOE (IntAct) [PMID 28877994]; APP (BioGRID) [PMID 21832049]; AR (BioGRID) [PMID 35785414]; ARFGAP1 (IntAct) [PMID 28877994]; ARPC1A (IntAct) [PMID 28877994]; ARPC1B (IntAct) [PMID 28877994]; ARPC2 (IntAct) [PMID 28877994].
NAPA interacts with ASH2L (IntAct) [PMID 28877994]; ASPH (BioGRID) [PMID 33961781]; ATG9A (BioGRID) [PMID 34369648]; ATP1A1 (IntAct) [PMID 28877994]; ATP1B3 (IntAct) [PMID 28877994]; ATP4A (BioGRID) [PMID 17255364]; ATP6AP1 (IntAct) [PMID 28877994]; ATP6V0A1 (IntAct) [PMID 28877994]; ATP6V0D1 (IntAct) [PMID 28877994]; ATP6V1A (IntAct) [PMID 28877994]; ATP6V1B2 (BioGRID) [PMID 26344197]; ATP6V1C1 (IntAct) [PMID 28877994]; ATXN2L (IntAct) [PMID 28877994]; AURKA (IntAct) [PMID 28877994]; B4GALT5 (BioGRID) [PMID 33961781]; BAG5 (IntAct) [PMID 28877994]; BASP1 (IntAct) [PMID 28877994]; BCAR1 (IntAct) [PMID 28007913]; BET1 (IntAct/BioGRID) [PMID 26344197, 29568061, 30833792, 33961781, 35271311]; BET1L (IntAct/BioGRID) [PMID 30833792]; BIN1 (IntAct) [PMID 28877994]; BMP2K (IntAct) [PMID 28877994]; BNIP1 (IntAct/BioGRID/HPRD) [PMID 15272311, 30833792, 33961781, 35271311]; BOD1L1 (IntAct) [PMID 28877994]; BSG (BioGRID) [PMID 34709727].
NAPA interacts with BST2 (IntAct) [PMID 28877994]; BUB3 (IntAct) [PMID 28877994]; BZW1 (IntAct) [PMID 28877994]; C10orf88 (IntAct) [PMID 28877994]; C19orf25 (BioGRID) [PMID 33961781]; C1QBP (IntAct) [PMID 28877994]; C1orf198 (IntAct) [PMID 28877994]; C1orf35 (IntAct) [PMID 28877994]; C9orf78 (BioGRID) [PMID 35241646]; CADM1 (IntAct) [PMID 28877994]; CALCOCO1 (IntAct) [PMID 28877994]; CALCOCO2 (IntAct) [PMID 28877994]; CALD1 (IntAct) [PMID 28877994]; CALR (IntAct) [PMID 28877994]; CANX (IntAct/BioGRID) [PMID 29568061]; CAPRIN1 (IntAct) [PMID 28877994]; CAPZA1 (IntAct) [PMID 28877994]; CAPZA2 (IntAct) [PMID 28877994]; CAPZB (BioGRID) [PMID 26344197, 35831314]; CASK (IntAct) [PMID 28877994]; CCAR2 (IntAct) [PMID 28877994]; CCNY (IntAct) [PMID 28877994]; CCR1 (BioGRID) [PMID 33961781]; CCT2 (BioGRID) [PMID 35831314]; CCT3 (IntAct) [PMID 28877994].
NAPA interacts with CCT5 (IntAct) [PMID 28877994]; CCT6A (IntAct) [PMID 28877994]; CCT8 (IntAct) [PMID 28877994]; CD2AP (IntAct) [PMID 28877994]; CD55 (IntAct) [PMID 28877994]; CDCA3 (IntAct) [PMID 28877994]; CDH1 (IntAct) [PMID 28877994]; CDK7 (BioGRID) [PMID 36042349]; CEBPA (IntAct) [PMID 28877994]; CFL1 (IntAct) [PMID 28877994]; CGN (IntAct) [PMID 28877994]; CHMP4B (IntAct/BioGRID) [PMID 28877994, 30833792]; CHORDC1 (IntAct) [PMID 28877994]; CIAO1 (IntAct) [PMID 28877994]; CIAPIN1 (IntAct) [PMID 28877994]; CKAP4 (IntAct) [PMID 28877994]; CKB (IntAct) [PMID 28877994]; CLDND1 (IntAct) [PMID 28877994]; CLINT1 (IntAct) [PMID 28877994]; CLNS1A (IntAct) [PMID 28877994]; CLTA (IntAct) [PMID 28877994]; CLTB (IntAct) [PMID 28877994]; CLTC (IntAct) [PMID 28877994]; CLU (IntAct) [PMID 28877994]; CMAS (IntAct) [PMID 28877994].
NAPA interacts with CNN2 (IntAct) [PMID 28877994]; CNN3 (IntAct) [PMID 28877994]; CNP (IntAct) [PMID 28877994]; CNTN4 (IntAct) [PMID 28877994]; COBL (IntAct) [PMID 28877994]; COBLL1 (IntAct) [PMID 28877994]; COPG1 (IntAct) [PMID 28877994]; COPS3 (IntAct) [PMID 28877994]; COPS4 (IntAct) [PMID 28877994]; CORO1B (IntAct) [PMID 28877994]; CORO1C (IntAct) [PMID 28877994]; CPLX1 (HPRD) [PMID 7553862]; CPNE1 (IntAct) [PMID 28877994]; CPSF3 (IntAct) [PMID 28877994]; CRACD (IntAct) [PMID 28877994]; CRKL (IntAct) [PMID 28877994]; CSNK1A1 (IntAct) [PMID 28877994]; CSNK1D (IntAct) [PMID 28877994]; CSNK1G3 (IntAct) [PMID 28877994]; CSNK2A1 (IntAct) [PMID 28877994]; CTNNA1 (IntAct) [PMID 28877994]; CTNNB1 (IntAct) [PMID 28877994]; CTNND1 (IntAct) [PMID 28877994]; CTSC (BioGRID) [PMID 35831314]; CTTN (IntAct) [PMID 28877994].
NAPA interacts with CXADR (IntAct) [PMID 28877994]; CXXC1 (IntAct) [PMID 28877994]; CYS1 (BioGRID) [PMID 33961781]; DAB2 (IntAct) [PMID 28877994]; DBN1 (IntAct) [PMID 28877994]; DCAF7 (IntAct) [PMID 28877994]; DCP1A (IntAct) [PMID 28877994]; DCP1B (IntAct) [PMID 28877994]; DCUN1D3 (IntAct) [PMID 28877994]; DDX1 (IntAct) [PMID 28877994]; DDX17 (IntAct) [PMID 28877994]; DDX20 (IntAct) [PMID 28877994]; DDX21 (IntAct) [PMID 28877994]; DDX3X (IntAct) [PMID 28877994]; DDX41 (IntAct) [PMID 28877994]; DDX42 (IntAct) [PMID 28877994]; DDX5 (IntAct) [PMID 28877994]; DDX6 (IntAct) [PMID 28877994]; DENND1A (IntAct) [PMID 28877994]; DHCR7 (IntAct) [PMID 28877994]; DHPS (IntAct) [PMID 28877994]; DHX15 (IntAct) [PMID 28877994]; DHX29 (BioGRID) [PMID 22939629]; DHX40 (BioGRID) [PMID 22939629]; DICER1 (IntAct) [PMID 28877994].
NAPA interacts with DLG1 (IntAct) [PMID 28877994]; DLST (IntAct) [PMID 28877994]; DNAJA1 (IntAct) [PMID 28877994]; DNAJA2 (IntAct) [PMID 28877994]; DNAJA3 (IntAct) [PMID 28877994]; DNAJB1 (IntAct) [PMID 28877994]; DNAJB11 (IntAct/BioGRID) [PMID 28877994, 35831314]; DNAJB12 (IntAct) [PMID 28877994]; DNAJB2 (IntAct) [PMID 28877994]; DNMBP (IntAct) [PMID 28877994]; DPP4 (IntAct) [PMID 28877994]; DRG1 (IntAct) [PMID 28877994]; DSCAM (IntAct) [PMID 35914814]; DSCC1 (BioGRID) [PMID 35831314]; DSG2 (IntAct) [PMID 28877994]; DSP (IntAct) [PMID 28877994]; DYNC1H1 (BioGRID) [PMID 35831314]; EDC3 (IntAct) [PMID 28877994]; EDC4 (IntAct) [PMID 28877994]; EEF1A1 (IntAct) [PMID 28877994]; EEF1D (IntAct) [PMID 28877994]; EEF1G (IntAct) [PMID 28877994]; EEF2 (IntAct) [PMID 28877994]; EHD1 (IntAct) [PMID 28877994]; EIF2S1 (IntAct) [PMID 28877994].
NAPA interacts with EIF3A (IntAct) [PMID 28877994]; EIF3B (IntAct) [PMID 28877994]; EIF3D (IntAct) [PMID 28877994]; EIF3G (IntAct) [PMID 28877994]; EIF3H (IntAct) [PMID 28877994]; EIF3I (IntAct) [PMID 28877994]; EIF3J (IntAct) [PMID 28877994]; EIF3M (IntAct) [PMID 28877994]; EIF4A1 (IntAct) [PMID 28877994]; EIF4A3 (IntAct) [PMID 28877994]; EIF4B (IntAct/BioGRID) [PMID 28877994, 35831314]; EIF4ENIF1 (IntAct) [PMID 28877994]; ELAVL1 (IntAct) [PMID 28877994]; ELOB (IntAct/BioGRID) [PMID 30833792, 35831314]; ELOC (BioGRID) [PMID 35831314]; EMC4 (BioGRID) [PMID 27342126]; EMD (IntAct) [PMID 28877994]; EML4 (IntAct) [PMID 28877994]; EMP2 (IntAct) [PMID 28877994]; EPB41L1 (IntAct) [PMID 28877994]; EPB41L2 (IntAct) [PMID 28877994]; EPB41L5 (IntAct) [PMID 28877994]; EPCAM (IntAct) [PMID 28877994]; EPN1 (IntAct) [PMID 28877994]; EPN3 (IntAct) [PMID 28877994].
NAPA interacts with EPRS1 (IntAct) [PMID 28877994]; EPS15 (IntAct) [PMID 28877994]; EPS15L1 (IntAct) [PMID 28877994]; EPS8L2 (IntAct) [PMID 28877994]; EPSTI1 (IntAct) [PMID 28877994]; ERAL1 (IntAct) [PMID 28877994]; ERLIN1 (IntAct) [PMID 28877994]; ERLIN2 (IntAct) [PMID 28877994]; ERP44 (IntAct) [PMID 28877994]; ETFA (BioGRID) [PMID 30833792]; EXOSC7 (IntAct) [PMID 28877994]; EXOSC8 (IntAct) [PMID 28877994]; EZH2 (BioGRID) [PMID 36517590]; EZR (IntAct) [PMID 28877994]; FAM221A (IntAct) [PMID 28877994]; FARP1 (IntAct) [PMID 28877994]; FASN (IntAct) [PMID 28877994]; FBXO22 (IntAct) [PMID 28877994]; FCHO2 (IntAct) [PMID 28877994]; FDFT1 (IntAct) [PMID 28877994]; FH (IntAct) [PMID 28877994]; FLII (IntAct) [PMID 28877994]; FLNA (IntAct/BioGRID) [PMID 28877994, 35831314]; FLOT1 (IntAct) [PMID 28877994]; FLOT2 (IntAct) [PMID 28877994].
NAPA interacts with FMNL2 (IntAct) [PMID 28877994]; FMR1 (IntAct) [PMID 28877994]; FN1 (IntAct/BioGRID) [PMID 19738201]; FN3K (IntAct) [PMID 28877994]; FNDC5 (BioGRID) [PMID 33961781]; FOLR1 (IntAct) [PMID 28877994]; FURIN (BioGRID) [PMID 35012335]; FUS (IntAct) [PMID 28877994]; FXR1 (IntAct) [PMID 28877994]; G3BP1 (IntAct) [PMID 28877994]; G3BP2 (IntAct) [PMID 28877994]; GAK (IntAct) [PMID 28877994]; GANAB (IntAct) [PMID 28877994]; GAPDH (IntAct) [PMID 28877994]; GDI2 (IntAct) [PMID 28877994]; GEMIN2 (IntAct) [PMID 28877994]; GEMIN4 (IntAct) [PMID 28877994]; GEMIN5 (IntAct) [PMID 28877994]; GEMIN8 (IntAct) [PMID 28877994]; GGH (IntAct) [PMID 28877994]; GIPC1 (IntAct) [PMID 28877994]; GJA1 (IntAct) [PMID 28877994]; GLDC (IntAct) [PMID 28877994]; GLG1 (IntAct) [PMID 28877994]; GLRX3 (IntAct) [PMID 28877994].
NAPA interacts with GNA11 (IntAct) [PMID 28877994]; GNA12 (HPRD) [PMID 15980433]; GNA13 (IntAct) [PMID 28877994]; GNAI2 (IntAct) [PMID 28877994]; GNAI3 (IntAct) [PMID 28877994]; GNAQ (IntAct) [PMID 28877994]; GNAS (IntAct) [PMID 28877994]; GNB1 (IntAct) [PMID 28877994]; GNB2 (IntAct) [PMID 28877994]; GNPDA1 (IntAct) [PMID 28877994]; GNS (BioGRID) [PMID 35831314]; GOLGA4 (BioGRID) [PMID 35831314]; GOLT1B (BioGRID) [PMID 35271311]; GORASP2 (BioGRID) [PMID 35271311]; GOSR1 (IntAct/BioGRID/HPRD) [PMID 8636227, 30833792, 33961781, 35271311]; GOSR2 (IntAct/BioGRID/HPRD) [PMID 9349823, 30833792, 35271311]; GPC1 (IntAct) [PMID 28877994]; GPC3 (IntAct) [PMID 28877994]; GPRC5A (IntAct) [PMID 28877994]; GPRC5B (BioGRID) [PMID 33961781]; GPRC5C (IntAct) [PMID 28877994]; GSN (IntAct) [PMID 28877994]; GSPT1 (BioGRID) [PMID 35831314]; GTF2I (IntAct) [PMID 28877994]; GULP1 (IntAct) [PMID 28877994].
NAPA interacts with H1-2 (IntAct) [PMID 28877994]; H1-5 (IntAct) [PMID 28877994]; HADHA (IntAct) [PMID 28877994]; HADHB (IntAct) [PMID 28877994]; HCFC1 (IntAct) [PMID 28877994]; HDAC1 (BioGRID) [PMID 35831314]; HDLBP (IntAct) [PMID 28877994]; HELZ (IntAct) [PMID 28877994]; HIP1 (IntAct) [PMID 28877994]; HLA-A (IntAct) [PMID 28877994]; HNF1A (BIND) [PMID 14988562]; HNF4A (BIND) [PMID 14988562]; HNRNPA0 (IntAct) [PMID 28877994]; HNRNPA1 (IntAct) [PMID 28877994]; HNRNPA2B1 (IntAct) [PMID 28877994]; HNRNPA3 (IntAct) [PMID 28877994]; HNRNPAB (IntAct) [PMID 28877994]; HNRNPC (IntAct) [PMID 28877994]; HNRNPD (IntAct) [PMID 28877994]; HNRNPDL (IntAct) [PMID 28877994]; HNRNPF (IntAct/BioGRID) [PMID 28877994, 35831314]; HNRNPH3 (IntAct) [PMID 28877994]; HNRNPK (IntAct) [PMID 28877994]; HNRNPL (IntAct/BioGRID) [PMID 28611215, 28877994]; HNRNPM (IntAct) [PMID 28877994].
NAPA interacts with HSD17B4 (IntAct) [PMID 28877994]; HSDL2 (IntAct) [PMID 28877994]; HSP90AA1 (IntAct) [PMID 28877994]; HSP90AB1 (IntAct) [PMID 28877994]; HSP90B1 (IntAct) [PMID 28877994]; HSPA1A (IntAct) [PMID 28877994]; HSPA1B (IntAct) [PMID 28877994]; HSPA4L (BioGRID) [PMID 26344197]; HSPA5 (IntAct/BioGRID) [PMID 28877994, 35831314]; HSPA8 (IntAct/BioGRID) [PMID 28877994, 32687490, 35831314]; HSPA9 (IntAct) [PMID 28877994]; HSPB1 (IntAct/BioGRID) [PMID 25277244]; HSPBP1 (IntAct) [PMID 28877994]; HSPD1 (IntAct) [PMID 28877994]; HSPH1 (IntAct) [PMID 28877994]; HTT (IntAct) [PMID 32814053]; HUNK (IntAct) [PMID 35914814]; HYCC1 (IntAct) [PMID 28877994]; HYOU1 (BioGRID) [PMID 26344197]; IARS1 (IntAct) [PMID 28877994]; IDH1 (IntAct) [PMID 28877994]; IDH2 (IntAct/BioGRID) [PMID 30833792]; IFITM1 (BioGRID) [PMID 34709727]; IFITM3 (BioGRID) [PMID 34709727]; IGF2BP1 (IntAct) [PMID 28877994].
NAPA interacts with IGF2BP2 (IntAct) [PMID 28877994]; IGF2BP3 (IntAct) [PMID 28877994]; IKBKE (IntAct) [PMID 17353931]; ILF2 (IntAct) [PMID 28877994]; IMPDH2 (BioGRID) [PMID 35831314]; INPP5A (IntAct) [PMID 28877994]; IPO5 (BioGRID) [PMID 35831314]; IQGAP1 (IntAct) [PMID 28877994]; ITGA4 (BioGRID) [PMID 22623428]; ITM2B (IntAct) [PMID 28877994]; JUP (IntAct) [PMID 28877994]; KCTD3 (IntAct) [PMID 28877994]; KHDRBS1 (IntAct) [PMID 28877994]; KHSRP (IntAct) [PMID 28877994]; KIF14 (BioGRID) [PMID 31586073]; KIF5B (IntAct) [PMID 28877994]; KIN (IntAct) [PMID 28877994]; KLC1 (BioGRID) [PMID 35831314]; KPNA1 (IntAct) [PMID 28877994]; KPNA3 (IntAct) [PMID 28877994]; KPNB1 (IntAct) [PMID 28877994]; LACTB (IntAct) [PMID 28877994]; LAD1 (IntAct) [PMID 28877994]; LARP1 (IntAct) [PMID 28877994]; LASP1 (IntAct) [PMID 28877994].
NAPA interacts with LDHA (IntAct) [PMID 28877994]; LDHB (IntAct) [PMID 28877994]; LGALS8 (IntAct) [PMID 28877994]; LIMA1 (IntAct) [PMID 28877994]; LIMCH1 (IntAct) [PMID 28877994]; LIME1 (BioGRID) [PMID 33961781]; LMNA (IntAct/BioGRID) [PMID 28877994, 32344865]; LMNB1 (IntAct) [PMID 28877994]; LMO7 (IntAct) [PMID 28877994]; LRPAP1 (IntAct) [PMID 28877994]; LRPPRC (IntAct/BioGRID) [PMID 28877994, 35831314]; LRRC59 (IntAct) [PMID 28877994]; LSM11 (IntAct) [PMID 28877994]; LSM14A (IntAct) [PMID 28877994]; LUZP1 (IntAct) [PMID 28877994]; MAEA (IntAct/BioGRID) [PMID 30833792]; MALSU1 (IntAct) [PMID 28877994]; MAP4 (IntAct) [PMID 28877994]; MAP7D2 (IntAct) [PMID 28877994]; MAPK1 (IntAct) [PMID 28877994]; MAPK14 (IntAct) [PMID 28877994]; MAPT (IntAct) [PMID 35063084]; MARCKS (IntAct) [PMID 28877994]; MARCKSL1 (IntAct) [PMID 28877994]; MATR3 (IntAct) [PMID 28877994].
NAPA interacts with MAX (BIND) [PMID 12808131]; MBNL1 (BioGRID) [PMID 33961781]; MCM3 (IntAct) [PMID 28877994]; MCM5 (IntAct) [PMID 28877994]; MCMBP (BioGRID) [PMID 35831314]; MDH1 (IntAct) [PMID 28877994]; MDH2 (IntAct) [PMID 28877994]; MED4 (IntAct) [PMID 28877994]; MFGE8 (IntAct) [PMID 28877994]; MICALL1 (IntAct) [PMID 28877994]; MISP (IntAct) [PMID 28877994]; MOB4 (BioGRID) [PMID 35831314]; MOCOS (IntAct) [PMID 28877994]; MOV10 (IntAct) [PMID 28877994]; MPRIP (IntAct) [PMID 28877994]; MRPS9 (BioGRID) [PMID 35271311]; MSI2 (IntAct) [PMID 28877994]; MTUS1 (IntAct) [PMID 28877994]; MTUS2 (IntAct) [PMID 28877994]; MVP (IntAct) [PMID 28877994]; MYH9 (IntAct) [PMID 28877994]; MYL12B (IntAct) [PMID 28877994]; MYL6 (IntAct) [PMID 28877994]; MYO18A (IntAct) [PMID 28877994]; MYO1B (IntAct) [PMID 28877994].
NAPA interacts with MYO1D (IntAct) [PMID 28877994]; MYO6 (IntAct) [PMID 28877994]; MYOF (IntAct) [PMID 28877994]; NACA (IntAct) [PMID 28877994]; NAGK (IntAct) [PMID 28877994]; NAP1L1 (IntAct) [PMID 28877994]; NAPB (BioGRID/HPRD) [PMID 9697855, 33961781, 35271311]; NAPG (IntAct/BioGRID) [PMID 26186194, 28514442, 28877994, 30833792, 33961781, 35271311]; NBAS (IntAct/BioGRID) [PMID 30833792, 33961781]; NCAPD3 (IntAct) [PMID 29028794]; NCBP1 (IntAct) [PMID 28877994]; NCL (IntAct) [PMID 28877994]; NDE1 (IntAct) [PMID 28877994]; NDUFS2 (IntAct) [PMID 28877994]; NECAP1 (IntAct) [PMID 28877994]; NHERF2 (IntAct) [PMID 28877994]; NIPAL1 (BioGRID) [PMID 33961781]; NOLC1 (IntAct/BioGRID) [PMID 30833792]; NPM1 (IntAct) [PMID 28877994]; NRP1 (BioGRID) [PMID 34709727]; NSF (IntAct/BioGRID/HPRD) [PMID 7622514, 8973549, 9349823, 9362506, 9697855, 15322554 and 4 more]; NUDC (IntAct) [PMID 28877994]; NUFIP2 (IntAct) [PMID 28877994]; NUMB (IntAct) [PMID 28877994]; NUP210 (BioGRID) [PMID 35271311].
NAPA interacts with NWD1 (IntAct) [PMID 28877994]; OAS1 (IntAct) [PMID 28877994]; OAT (IntAct) [PMID 28877994]; OBSL1 (BioGRID) [PMID 31343991]; OCLN (IntAct) [PMID 28877994]; OCRL (IntAct) [PMID 25107275, 28877994]; ODR4 (BioGRID) [PMID 33961781]; OGT (IntAct) [PMID 28877994]; OLA1 (IntAct) [PMID 28877994]; OSBPL8 (IntAct) [PMID 28877994]; OTUB1 (BioGRID) [PMID 35831314]; OTULINL (BioGRID) [PMID 31056421]; P4HB (IntAct) [PMID 28877994]; PA2G4 (IntAct) [PMID 28877994]; PABPC1 (IntAct/BioGRID) [PMID 28877994, 35831314]; PACSIN2 (IntAct) [PMID 28877994]; PAICS (IntAct) [PMID 28877994]; PAK2 (BioGRID) [PMID 35271311]; PALM (IntAct) [PMID 28877994]; PALM2AKAP2 (IntAct) [PMID 28877994]; PALM3 (IntAct) [PMID 28877994]; PALS1 (IntAct) [PMID 28877994]; PATL1 (IntAct) [PMID 28877994]; PAWR (IntAct) [PMID 28877994]; PBXIP1 (IntAct) [PMID 28877994].
NAPA interacts with PCBP1 (IntAct) [PMID 28877994]; PCBP2 (IntAct) [PMID 28877994]; PCNA (IntAct) [PMID 28877994]; PCYT1A (IntAct) [PMID 28877994]; PDHA1 (IntAct) [PMID 28877994]; PDLIM1 (IntAct) [PMID 28877994]; PDLIM2 (IntAct) [PMID 28877994]; PGD (IntAct) [PMID 28877994]; PGK1 (IntAct/BioGRID) [PMID 28877994, 35271311]; PHB2 (IntAct) [PMID 28877994]; PHF11 (BioGRID) [PMID 33961781]; PHGDH (IntAct) [PMID 28877994]; PICALM (IntAct) [PMID 28877994]; PIK3C2A (IntAct) [PMID 28877994]; PLBD1 (IntAct) [PMID 28877994]; PLEKHA7 (IntAct) [PMID 28877994]; PLEKHG3 (IntAct) [PMID 28877994]; PLIN3 (IntAct) [PMID 28877994]; PLS1 (IntAct) [PMID 28877994]; PLS3 (IntAct) [PMID 28877994]; PNN (IntAct) [PMID 28877994]; POLDIP2 (IntAct) [PMID 28877994]; PON2 (IntAct) [PMID 28877994]; POTEE (IntAct) [PMID 28877994]; PPA1 (IntAct) [PMID 28877994].
NAPA interacts with PPL (IntAct) [PMID 28877994]; PPME1 (IntAct) [PMID 28877994]; PPP1CA (IntAct) [PMID 28877994]; PPP1CB (IntAct) [PMID 28877994]; PPP1R12A (IntAct) [PMID 28877994]; PPP1R9B (IntAct) [PMID 28877994]; PPP2CB (IntAct) [PMID 28877994]; PPP2R1A (IntAct/BioGRID) [PMID 28877994, 35831314]; PRKACA (IntAct) [PMID 28877994]; PRKAG1 (IntAct) [PMID 28877994]; PRKAR2A (BioGRID) [PMID 35831314]; PRMT1 (IntAct) [PMID 28877994]; PRMT3 (BioGRID) [PMID 35831314]; PRMT5 (IntAct) [PMID 28877994]; PROCR (IntAct) [PMID 28877994]; PRPF19 (BioGRID) [PMID 35831314]; PRPSAP2 (IntAct/BioGRID) [PMID 28877994, 33961781]; PRSS8 (IntAct) [PMID 28877994]; PSMA6 (BioGRID) [PMID 35831314]; PSMC3 (BioGRID) [PMID 35831314]; PSMC5 (IntAct) [PMID 28877994]; PSMC6 (IntAct) [PMID 28877994]; PSMD11 (IntAct/BioGRID) [PMID 28877994, 35831314]; PSMD13 (IntAct/BioGRID) [PMID 28877994, 35831314]; PSMD6 (IntAct/BioGRID) [PMID 28877994, 35831314].
NAPA interacts with PSMD7 (IntAct) [PMID 28877994]; PTBP1 (IntAct) [PMID 28877994]; PTP4A2 (BioGRID) [PMID 36300783]; PTPN1 (BioGRID) [PMID 35831314]; PTTG1IP (BioGRID) [PMID 35271311]; PURA (IntAct) [PMID 28877994]; QARS1 (IntAct) [PMID 28877994]; QPRT (IntAct) [PMID 28877994]; RAB11A (BioGRID) [PMID 35271311]; RAB9A (IntAct/BioGRID) [PMID 29568061]; RAC2 (BioGRID) [PMID 31871319]; RAE1 (IntAct) [PMID 28877994]; RAF1 (BioGRID) [PMID 36244648]; RAI14 (IntAct) [PMID 28877994]; RALBP1 (IntAct) [PMID 28877994]; RALY (IntAct) [PMID 28877994]; RARS1 (IntAct) [PMID 28877994]; RBBP5 (IntAct) [PMID 28877994]; RBKS (BioGRID) [PMID 33961781]; RBM4 (IntAct) [PMID 28877994]; RCN1 (IntAct) [PMID 28877994]; RDX (IntAct) [PMID 28877994]; REPS1 (IntAct) [PMID 28877994]; RFC4 (IntAct) [PMID 28877994]; RHOA (BioGRID) [PMID 31871319].
NAPA interacts with RINT1 (IntAct/BioGRID) [PMID 28514442, 30833792, 33961781]; RIPK4 (IntAct) [PMID 35914814]; RNF2 (BioGRID) [PMID 24457600]; RNF40 (BioGRID) [PMID 35831314]; RNH1 (IntAct) [PMID 28877994]; RP2 (IntAct) [PMID 28877994]; RPA1 (BioGRID) [PMID 24332808]; RPA2 (BioGRID) [PMID 24332808]; RPA3 (BioGRID) [PMID 24332808]; RPL4 (IntAct) [PMID 28877994]; RPL5 (IntAct) [PMID 28877994]; RPL6 (IntAct) [PMID 28877994]; RPLP0 (IntAct) [PMID 28877994]; RPN1 (IntAct) [PMID 28877994]; RPRD1B (IntAct) [PMID 28877994]; RPSA (IntAct) [PMID 28877994]; RRBP1 (IntAct) [PMID 28877994]; RREB1 (BioGRID) [PMID 35271311]; RSPRY1 (IntAct) [PMID 28877994]; RTF2 (IntAct) [PMID 28877994]; RTN4 (IntAct/BioGRID/HPRD) [PMID 16189514]; SAFB (IntAct) [PMID 28877994]; SAYSD1 (BioGRID) [PMID 33961781]; SCAMP2 (BioGRID) [PMID 35271311]; SCFD1 (IntAct/BioGRID) [PMID 30833792, 33961781, 35271311].
NAPA interacts with SCFD2 (IntAct/BioGRID) [PMID 30833792, 33961781]; SDC4 (IntAct) [PMID 28877994]; SEC13 (IntAct) [PMID 28877994]; SEC22B (IntAct/BioGRID) [PMID 28514442, 30833792, 33961781, 35271311]; SEC23A (IntAct) [PMID 28877994]; SEC23B (IntAct) [PMID 28877994]; SEC24C (IntAct) [PMID 28877994]; SEH1L (IntAct) [PMID 28877994]; SEMA7A (IntAct) [PMID 28877994]; SEPHS1 (IntAct) [PMID 28877994]; SEPTIN2 (IntAct) [PMID 28877994]; SEPTIN7 (IntAct) [PMID 28877994]; SERINC2 (BioGRID) [PMID 33961781]; SERPINB1 (IntAct) [PMID 28877994]; SERPINH1 (IntAct) [PMID 28877994]; SET (IntAct) [PMID 28877994]; SETD1A (IntAct) [PMID 28877994]; SF1 (IntAct) [PMID 28877994]; SFPQ (IntAct) [PMID 28877994]; SGF29 (IntAct) [PMID 28877994]; SGTA (IntAct) [PMID 28877994]; SH3GL1 (IntAct) [PMID 28877994]; SH3KBP1 (IntAct) [PMID 28877994]; SHKBP1 (IntAct) [PMID 28877994]; SIPA1L3 (IntAct) [PMID 28877994].
NAPA interacts with SLBP (IntAct) [PMID 28877994]; SLC2A1 (IntAct) [PMID 28877994]; SLC2A3 (IntAct) [PMID 28877994]; SLC30A4 (BioGRID) [PMID 26186194]; SLC3A2 (IntAct) [PMID 28877994]; SMN1 (IntAct) [PMID 28877994]; SMN2 (IntAct) [PMID 28877994]; SMPDL3B (IntAct) [PMID 28877994]; SMTN (IntAct) [PMID 28877994]; SNAP23 (IntAct/BioGRID/HPRD) [PMID 16189514, 30833792, 33961781, 35271311]; SNAP25 (BioGRID) [PMID 7622514]; SNAP29 (BioGRID) [PMID 26344197, 33961781, 35271311]; SNCA (BioGRID) [PMID 36634849]; SNRNP70 (IntAct) [PMID 28877994]; SNRPD2 (BioGRID) [PMID 35831314]; SNW1 (IntAct) [PMID 28877994]; SNX9 (IntAct) [PMID 28877994]; SORBS1 (IntAct) [PMID 28877994]; SORBS2 (IntAct) [PMID 28877994]; SORBS3 (IntAct) [PMID 28877994]; SORD (IntAct) [PMID 28877994]; SOX2 (BioGRID) [PMID 34732716]; SPECC1 (IntAct) [PMID 28877994]; SPECC1L (IntAct) [PMID 28877994]; SPINT1 (IntAct) [PMID 28877994].
NAPA interacts with SPTAN1 (IntAct) [PMID 28877994]; SPTBN1 (IntAct) [PMID 28877994]; SQSTM1 (IntAct) [PMID 28877994]; SRC (IntAct) [PMID 28877994]; SRRM2 (IntAct) [PMID 28877994]; SRRT (IntAct) [PMID 28877994]; SSB (IntAct) [PMID 28877994]; SSR1 (IntAct) [PMID 28877994]; SSUH2 (BioGRID) [PMID 33961781]; STAM2 (BioGRID) [PMID 22939629]; STARD10 (IntAct) [PMID 28877994]; STOML2 (IntAct) [PMID 28877994]; STON2 (IntAct) [PMID 28877994]; STRAP (IntAct) [PMID 28877994]; STUB1 (IntAct) [PMID 28877994]; STX10 (IntAct/BioGRID) [PMID 30833792, 33961781, 35271311]; STX11 (BioGRID) [PMID 33961781]; STX12 (IntAct/BioGRID/HPRD) [PMID 9507000, 26186194, 28514442, 30833792, 33961781, 35271311]; STX16 (IntAct/BioGRID) [PMID 26344197, 30833792, 33961781, 35271311]; STX18 (IntAct/BioGRID) [PMID 30833792, 33961781, 35271311]; STX1A (BioGRID/HPRD) [PMID 7553862, 7622514, 9697855]; STX3 (IntAct/BioGRID) [PMID 28877994, 35271311]; STX4 (IntAct/BioGRID/HPRD) [PMID 8973549, 16189514, 30833792, 33961781, 35271311]; STX5 (IntAct/BioGRID/HPRD) [PMID 9506515, 16189514, 30833792, 33961781, 35271311]; STX6 (IntAct/BioGRID) [PMID 26186194, 30833792, 33961781, 35271311].
NAPA interacts with STX7 (IntAct/BioGRID/HPRD) [PMID 9417091, 26186194, 28514442, 30833792, 33961781, 35271311]; STX8 (IntAct/BioGRID/HPRD) [PMID 10683148, 30833792, 33961781, 35271311]; STXBP3 (BioGRID) [PMID 33961781]; STXBP5 (BioGRID) [PMID 33961781]; STXBP6 (IntAct/BioGRID) [PMID 28514442, 33961781]; SUGP1 (IntAct) [PMID 28877994]; SUGT1 (IntAct) [PMID 28877994]; SYNCRIP (IntAct) [PMID 28877994]; SYNJ1 (IntAct) [PMID 28877994]; SYNPO (IntAct) [PMID 28877994]; SYT1 (HPRD) [PMID 7553862]; TAF6 (BioGRID) [PMID 35831314]; TAGLN (IntAct) [PMID 32774160]; TALDO1 (IntAct) [PMID 28877994]; TARDBP (IntAct) [PMID 28877994]; TBC1D2 (IntAct) [PMID 28877994]; TBC1D4 (IntAct) [PMID 28877994]; TBL1XR1 (IntAct) [PMID 28877994]; TBL2 (IntAct) [PMID 28877994]; TCEA1 (IntAct) [PMID 28877994]; TCOF1 (IntAct) [PMID 28877994]; TFG (IntAct) [PMID 28877994]; TFRC (IntAct/BioGRID) [PMID 28877994, 34709727]; TGOLN2 (IntAct/BioGRID) [PMID 29568061]; THG1L (IntAct) [PMID 28877994].
NAPA interacts with THOC6 (IntAct) [PMID 28877994]; THUMPD3 (BioGRID) [PMID 22939629]; TIMM50 (IntAct) [PMID 28877994]; TJP1 (IntAct) [PMID 28877994]; TJP2 (IntAct) [PMID 28877994]; TJP3 (IntAct) [PMID 28877994]; TMEM171 (BioGRID) [PMID 26186194]; TMEM185A (BioGRID) [PMID 33961781]; TMEM192 (BioGRID) [PMID 33961781]; TMEM43 (IntAct) [PMID 28877994]; TMOD1 (IntAct) [PMID 28877994]; TMOD3 (IntAct) [PMID 28877994]; TMPO (IntAct) [PMID 28877994]; TNKS1BP1 (IntAct) [PMID 28877994]; TNRC6A (IntAct) [PMID 28877994]; TNRC6B (IntAct) [PMID 28877994]; TOM1 (IntAct) [PMID 28877994]; TOMM40 (IntAct) [PMID 28877994]; TOP2B (IntAct/BioGRID) [PMID 30833792]; TPM1 (IntAct) [PMID 28877994]; TRIM28 (IntAct) [PMID 28877994]; TRIM67 (BioGRID) [PMID 36215168]; TRIOBP (IntAct) [PMID 28877994]; TRMT6 (BioGRID) [PMID 26344197]; TRPC3 (BIND/HPRD) [PMID 15327778].
NAPA interacts with TUBA1B (IntAct) [PMID 28877994]; TUFM (IntAct) [PMID 28877994]; TWF1 (IntAct) [PMID 28877994]; TWF2 (IntAct) [PMID 28877994]; UACA (IntAct) [PMID 28877994]; UBB (IntAct) [PMID 28877994]; UBE3B (BioGRID) [PMID 35271311]; UBXN1 (IntAct) [PMID 28877994]; UNC45A (IntAct/BioGRID) [PMID 26344197, 28877994]; USE1 (IntAct/BioGRID) [PMID 26186194, 30833792, 33961781, 35271311]; USP5 (IntAct) [PMID 28877994]; USP7 (IntAct) [PMID 28877994]; VAMP2 (BioGRID/HPRD) [PMID 7622514, 8973549, 22939629, 33961781, 35271311]; VAMP3 (IntAct/BioGRID/HPRD) [PMID 8973549, 30833792, 33961781, 35271311]; VAMP4 (IntAct/BioGRID) [PMID 28514442, 30833792, 33961781, 35271311]; VAMP5 (IntAct/BioGRID) [PMID 30833792, 33961781]; VAMP7 (IntAct/BioGRID) [PMID 30833792, 33961781]; VAMP8 (BioGRID/HPRD) [PMID 9614193, 33961781, 35271311]; VCAM1 (IntAct/BioGRID) [PMID 19738201, 22623428]; VCL (IntAct) [PMID 28877994]; VCP (IntAct/BioGRID) [PMID 23383273, 28877994]; VIL1 (IntAct) [PMID 28877994]; VPS26A (IntAct) [PMID 28877994]; VPS37B (IntAct) [PMID 28877994]; VPS45 (IntAct/BioGRID) [PMID 30833792, 33961781, 35271311].
NAPA interacts with VTA1 (IntAct) [PMID 28877994]; VTI1A (IntAct/BioGRID) [PMID 30833792, 33961781, 35271311]; VTI1B (IntAct/BioGRID) [PMID 26186194, 28514442, 30833792, 33961781, 35271311]; WDR1 (IntAct) [PMID 28877994]; WDR18 (IntAct) [PMID 28877994]; WDR5 (IntAct) [PMID 28877994]; WDR77 (IntAct) [PMID 28877994]; WDR81 (BioGRID) [PMID 33961781]; WDR82 (IntAct) [PMID 28877994]; WDR91 (BioGRID) [PMID 33961781]; XRCC1 (IntAct) [PMID 28877994]; XRCC5 (IntAct) [PMID 28877994]; XRCC6 (IntAct) [PMID 28877994]; XRN1 (IntAct) [PMID 28877994]; XRN2 (IntAct) [PMID 28877994]; YAP1 (IntAct) [PMID 28877994]; YBX1 (IntAct) [PMID 28877994]; YES1 (IntAct) [PMID 28877994]; YIPF5 (BioGRID) [PMID 35271311]; YKT6 (BioGRID) [PMID 33961781, 35271311]; YWHAE (IntAct) [PMID 28877994]; ZBED1 (IntAct) [PMID 28877994]; ZCCHC3 (IntAct) [PMID 28877994]; ZNF703 (IntAct) [PMID 28877994]; ZRANB1 (BioGRID) [PMID 35944360].
NAPA interacts with ZW10 (IntAct/BioGRID) [PMID 30833792, 33961781].